# EN1 (engrailed homeobox 1)

Organism: Homo sapiens
Source: ChEA3 tissue library, heart
Content: genes co-expressed with the factor in samples of this tissue

Co-expressed genes (300):
MYOD1 CHRNA1 KCNK2 SERPINB7 XKR3 SCRG1 POSTN MKX MYOG MYMK LCE3A HOXC5 RP11-255I10.1 SULF1 ZIC4 CHRNG HOXC8 MSTN IL26 IL20RB COMP ACAN FOXE1 ATF5 PAX7
TGM5 MYH15 Z69890.1 TGFBI ZG16B ABI3BP CHRND KCNJ9 PLEKHG4 AKR1B10 MDGA1 COL12A1 KCNMA1 HOXC4 COL11A1 MMP3 RP11-495P10.9 PTGFR KRT34 RP11-310H4.6 AC009336.19 MYH3 RP11-443P15.2 ISLR MOCOS
MYH8 SIX1 ARHGAP20 SH2D4A CALML6 MFAP5 TBX15 MYBPH LPAR1 ATP10A LOX CRLF1 RNASEH2CP1 DEPTOR UNC93B3 PADI2 TRGV7 ZSWIM2 RP11-834C11.12 SRY PRSS12 CD248 FSTL1 RP4-800G7.2 NQO1
ITGBL1 HTRA1 DUX4L26 RP11-438L7.3 ASB5 ABHD4 RP11-49I11.2 NGEF HOXA5 GLB1L MMP17 KIRREL3 SSC5D TMEM233 SSTR1 ARPP21 RP11-420L9.2 TMEM200A ZFHX4 KRT14 TIMP2 FHL3 PAPPA2 SKAP2 SNX25
SCN9A ADAMTSL1 PHEX DIRAS2 MEDAG CTSK HOXC9 C1QTNF3 MYL11 STAC3 LBX1 ADAMTS2 SLC38A4 CHRNA10 CIMIP2B CACNA1S LIMA1 PRKAG3 SCUBE3 SDHDP6 TMOD4 MYH2 CBLN3 CDHR4 IGFN1
CACNG1 SLC8A3 GRAMD2B PPP1R27 MYL1 OR10A6 MYH1 MYLK2 TNNC2 RYR1 AMPD1 MYBPC2 ATP2A1 PPDPFL TNNI2 SPARC MYF6 CNOT6LP1 SMTNL1 FAP CLCN1 NEB ITIH6 RP11-259P15.4 MYBPC1
THEMIS LRRC30 ALDH1L2 AGBL1 LACC1 NLRP10 AP000322.53 CH507-396I9.3 UCP3 NFIX TBC1D2 PFKFB1 TMEM59L ART1 PLCD4 CASTOR3P DUSP29 ULBP1 ATP2B2 SCN4A TP63 BIN1 NOS1 MYOZ1 SLC36A2
KCND2 SLAMF6P1 DAB2 RP5-966M1.6 CNGA3 COPZ2 KRT18P62 ARX ASPHD2 SALL4P7 CACNB1 SH2D1B RP11-115L11.1 USP6 KLHL40 NEURL1 TMEM52 COL16A1 PRKCQ VEGFC PTGER1 TEX36 CLTCL1 XPOT ACTG1P20
UNC13C OSBPL3 CA3 RP11-390M11.1 GSDME RUNX1 PSORS1C2 RGMB CARM1LP LRRC3B INHBA LOXL4 CHAD SIX4 CFHR1 PI16 RHOBTB1 ADGRA1 GALNT12 FKBP9 RP11-46I8.4 AC226119.4 CERCAM MYF5 KRTAP1-5
SLC1A5 CALD1 BOLL MYOF TRPA1 KIAA0408 TNNT3 FGF6 SPOCK1 RP11-432B6.3 POLH BTD TMEM17 GARS1 PKD2 NMI DDIT4L RP11-48O20.5 MAP1A XG AC138969.4 CMKLR2 TPM2 TMSB4XP2 SLC25A43
PIWIL2 NNMT RP11-730A19.5 ACVR1 ANKRD23 LOXL2 SEMA3C KLHDC7B SERPINE2 HOXA2 VGLL3 KCNA7 ADM2 SERAC1 RP11-345K20.2 SLAMF9 HOXD8 PA2G4P3 SCN8A DNAI3 ITGA11 SLC12A8 DDR2 HSPA8P6 AGMAT
PDLIM2 IGFBP6 FBP2 EMP1 MARVELD1 GPX8 MLXIP SEC24D MYOZ3 PTX3 ATL1 GREM2 GLT8D1 HRH1 HSPA8P4 PRRX1 CLIP1 RBM22P1 MC4R PHKA1P1 DMGDH ADCY2 RP11-1042B17.2 PODNL1 STAG3
